Organism: Mus musculus (genes given as human orthologs)
Source: Harmonizome dataset MPO Gene-Phenotype Associations
Set type: phenotype
Association: gene-phenotype associations from phenotyping studies of knockout mice
Measurement: association by various assays depending on phenotype

Genes (34):
SLC27A5 ABCG2 CYP8B1 JCHAIN CCKAR PEX2 SLC10A2 APOC1 PCTP NR1H4 CHRM2 MALRD1 CHRM3 CFTR STARD10 ABCG5 MUC1 SCP2 GPBAR1 ABCB11 STARD4 F2RL1 ATP8B1 CHRM4 P2RY13
ABCC2 ABCB4 CYP27A1 CYP7A1 F2R AMACR SOAT2 A2M ACADL

Set: abnormal gallbladder physiology
A functional anomaly of the gallbladder. (Human Phenotype Ontology, HP_0012438)
Link: http://www.informatics.jax.org/searches/Phat.cgi?id=MP:0005085
